Set: organic anion transport (GO:0015711)
Species: Danio rerio
Database: FishEnrichr library GO Biological Process 2018
Set type: genes annotated to a Gene Ontology biological process

Genes (48):
- slco4a1 (solute carrier organic anion transporter family, member 4A1)
- prelid1a (PRELI domain containing 1a)
- osbpl5 (oxysterol binding protein-like 5)
- slco2a1 (solute carrier organic anion transporter family, member 2A1)
- si:ch211-117c9
- pctp (phosphatidylcholine transfer protein)
- LOC100334356 (solute carrier organic anion transporter family member 1C1-like)
- slc6a6b (solute carrier family 6 member 6b)
- slc4a2b (solute carrier family 4 member 2b)
- slc26a10 (solute carrier family 26 member 10)
- slc4a7 (solute carrier family 4 member 7)
- slco1f4 (solute carrier organic anion transporter family, member 1F4)
- slc4a10a (solute carrier family 4 member 10a)
- slco5a1a (solute carrier organic anion transporter family member 5A1a)
- slc4a4a (solute carrier family 4 member 4a)
- slc26a5 (solute carrier family 26 member 5)
- prelid3b (PRELI domain containing 3)
- slc26a3.1 (solute carrier family 26 member 3)
- slc26a6l1 (solute carrier family 26 member 6, like 1)
- slc26a1 (solute carrier family 26 member 1)
- slc4a1b (solute carrier family 4 member 1b (Diego blood group))
- slco1c1 (solute carrier organic anion transporter family, member 1C1)
- slco3a1a (solute carrier organic anion transporter family member 3A1a)
- slc4a4b (solute carrier family 4 member 4b)
- slc25a19 (solute carrier family 25 member 19)
- prelid3a (PRELI domain containing 3A)
- slco2b1 (solute carrier organic anion transporter family, member 2B1)
- slc26a2 (solute carrier family 26 member 2)
- slc4a5b (solute carrier family 4 member 5b)
- slco1d1 (solute carrier organic anion transporter family, member 1D1)
- stard14 (START domain containing 14)
- stard7 (StAR related lipid transfer domain containing 7)
- slc4a8 (solute carrier family 4 member 8)
- slc35b4 (solute carrier family 35 member B4)
- si:ch211-48m9
- slco5a1b (solute carrier organic anion transporter family member 5A1b)
- si:dkeyp-110e4
- slc6a6a (solute carrier family 6 member 6a)
- slc4a1a (solute carrier family 4 member 1a (Diego blood group))
- slc4a10b (solute carrier family 4 member 10b)
- slc26a4 (solute carrier family 26 member 4)
- slc26a6.1 (solute carrier family 26 member 6, tandem duplicate 1)
- slc4a2a (solute carrier family 4 member 2a)
- prelid1b (PRELI domain containing 1b)
- slco1f1 (solute carrier organic anion transporter family, member 1F1)
- slco1e1 (solute carrier organic anion transporter family, member 1E1)
- cftr (CF transmembrane conductance regulator)
- slco1f2 (solute carrier organic anion transporter family, member 1F2)
